Compounds and their targets, Probes & Drugs
Organism: Homo sapiens

PD191299: SCN9A (biochemical pActivity 6.46)
PD192358: SCN9A (biochemical pActivity 6.46; cellular pActivity 6.46)
PD190553: SCN9A (biochemical pActivity 6.47)
PD190554: SCN9A (biochemical pActivity 6.47)
PD190922: SCN9A (biochemical pActivity 6.47)
PD191182: SCN9A (biochemical pActivity 6.47)
PD191408: SCN9A (biochemical pActivity 6.47)
PD189826: SCN9A (biochemical pActivity 6.47; cellular pActivity 6.47)
PD191772: SCN9A (biochemical pActivity 6.47; cellular pActivity 6.47)
PD190561: SCN9A (biochemical pActivity 6.48)
PD190792: SCN9A (biochemical pActivity 6.48)
PD191307: SCN9A (biochemical pActivity 6.48)
PD191415: SCN9A (biochemical pActivity 6.48)
PD190404: SCN9A (biochemical pActivity 6.48); KCNH2 (biochemical pActivity 5.62); SCN5A (biochemical pActivity 7.05)
PD189073: SCN9A (biochemical pActivity 6.48; cellular pActivity 6.48)
PD189430: SCN9A (biochemical pActivity 6.48; cellular pActivity 6.48)
PD190038: SCN9A (biochemical pActivity 6.49)
PD190789: SCN9A (biochemical pActivity 6.49)
PD192182: SCN9A (biochemical pActivity 6.49; cellular pActivity 6.49)
PD191633: SCN9A (biochemical pActivity 6.49; cellular pActivity 6.5)
PD189736: SCN9A (biochemical pActivity 6.4; cellular pActivity 6.4)
PD191715: SCN9A (biochemical pActivity 6.4; cellular pActivity 6.4)
PD191775: SCN9A (biochemical pActivity 6.4; cellular pActivity 6.4)
PD189043: SCN9A (biochemical pActivity 6.4; cellular pActivity 6.41); CYP3A4 (biochemical pActivity 5.22)
PD190671: SCN9A (biochemical pActivity 6.51)
PD190672: SCN9A (biochemical pActivity 6.51)
PD190927: SCN9A (biochemical pActivity 6.51)
PD191192: SCN9A (biochemical pActivity 6.51)
PD190304: SCN9A (biochemical pActivity 6.51); SCN5A (biochemical pActivity 6.46)
PD192238: SCN9A (biochemical pActivity 6.51; cellular pActivity 6.51); SCN5A (biochemical pActivity 5.74; cellular pActivity 5.75)
PD189555: SCN9A (biochemical pActivity 6.52)
PD189856: SCN9A (biochemical pActivity 6.52)
PD190558: SCN9A (biochemical pActivity 6.52)
PD190559: SCN9A (biochemical pActivity 6.52)
PD190560: SCN9A (biochemical pActivity 6.52)
PD190670: SCN9A (biochemical pActivity 6.52)
PD190782: SCN9A (biochemical pActivity 6.52)
PD190784: SCN9A (biochemical pActivity 6.52)
PD190785: SCN9A (biochemical pActivity 6.52)
PD190788: SCN9A (biochemical pActivity 6.52)
